Structure: lesC neuron
Species: Drosophila melanogaster
Database: Alliance of Genome Resources curated wild-type expression
Description: Sensory neuron of the larval peripheral nervous system that innervates a lateral external sense (les) organ. These neurons are found in the thoracic and abdominal segments and they are relatively ventral within the les cluster (Dambly-Chaudiere and Ghysen, 1986).
Identifier: FBbt:00002014
Synonyms: les C
Parent terms: is a larval intersegmental nerve sensory neuron; is a larval external sense organ sensory neuron
Child terms with annotated genes: abdominal lesC neuron (1)

Genes expressed here (2):
- ct (cut): (embryonic stage 12, immunohistochemistry) PMID:1977661
- Root (Rootletin): (late embryonic stage, immunohistochemistry) PMID:26483560

Further genes annotated to more specific terms (1):
Oseg2
